regulation of mRNA processing (GO:0050684)
Caenorhabditis elegans, WormEnrichr library Coexpression Predicted GO Biological Process 2018

Set type: genes predicted for the term from their co-expression with genes already linked to it

Genes (162):
acin-1, alg-2, ama-1, ani-1, apc-1, arid-1, asd-1, aspm-1, athp-2, atm-1, bmk-1, capg-1, cbp-1, ccar-1, ccr-4, cdh-4, cdl-1, ced-9, cfp-1, chd-3, cht-1, cmtr-1, coh-1, ctf-4, ctr-9,
cya-1, cyb-1, cyk-4, dcr-1, ddx-17, dpy-26, dpy-28, dsh-2, efl-1, emb-5, epg-2, ergo-1, evl-14, fcp-1, gei-4, gon-4, ham-3, hcf-1, hcp-1, hcp-4, hcp-6, hda-1, hel-1, him-1, hrpa-1,
hsr-9, icp-1, ifet-1, imb-2, isw-1, jmjd-2, kle-2, knl-1, let-418, let-502, let-526, let-711, let-765, lex-1, lin-13, lin-15B, lin-35, lin-36, lin-38, lin-53, lin-65, lmn-1, math-33, mcd-1, mcm-10,
mcm-4, mcm-7, mel-28, mep-1, mes-4, mig-14, mog-1, mtm-3, nasp-2, ndc-80, nono-1, npp-10, npp-21, npp-3, npp-5, npp-8, nrde-3, pbrm-1, pcn-1, pfs-2, phf-10, pig-1, plk-1, pola-1, pole-1,
pop-1, pqe-1, prp-3, prp-6, prp-8, rga-4, rgr-1, rha-1, rnr-1, rpa-1, sas-6, scc-1, scc-2, scc-3, sdc-1, sdc-3, set-16, set-2, set-26, sfa-1, sftb-1, sftb-2, sin-3, skp-1, smc-4,
smgl-2, smk-1, snrp-200, spat-3, spdl-1, spr-4, spr-5, spt-16, spt-5, src-1, srrt-1, ssl-1, stip-1, sur-2, swsn-1, swsn-2.2, syf-3, T19H12.2, T24G10.2, taf-1, tam-1, tba-1, tba-2, thoc-2, tim-1,
tlk-1, top-1, top-2, trr-1, ubq-1, ubr-5, ulp-2, unc-40, wnk-1, xpo-1, zen-4, zyg-12
